Organism: Danio rerio
Source: Alliance of Genome Resources disease annotations
Evidence codes: IEA electronic annotation

Associated genes (2):
- ptpn13 (protein tyrosine phosphatase non-receptor type 13): marker via orthology, IEA based on PTPN13 (Hsa)
- chrna5 (cholinergic receptor, nicotinic, alpha 5): marker via orthology, IEA based on CHRNA5 (Hsa)

Further genes annotated to more specific terms (1):
- slc7a5 (solute carrier family 7 member 5)

Disease: lung large cell carcinoma
Identifier: DOID:4556
Synonyms: large cell carcinoma of lung
Parent terms: is a lung non-small cell carcinoma; is a large cell carcinoma
Child terms with annotated genes: large cell neuroendocrine carcinoma (1)
